Organism: Homo sapiens
Source: Rat Genome Database disease ontology annotations
Evidence codes: ISO sequence orthology

Genes annotated directly (1):
- SACK1H (scaffolding CK1 anchoring protein H): ISO from OMIA PMID:16961470

Disease: Congenital Keratoconjunctivitis Sicca and Ichthyosiform Dermatosis
Identifier: DOID:9001593
Parent terms: is a keratoconjunctivitis sicca
